Gene list: GOBP_INTERLEUKIN_1_ALPHA_PRODUCTION
Species: Homo sapiens
Database: MSigDB 2026.2.Hs, GO biological process
Description: interleukin-1 alpha production
Exact source: GO:0032610

Members (12):
- CALCA (calcitonin related polypeptide alpha)
- CX3CL1 (C-X3-C motif chemokine ligand 1)
- IL16 (interleukin 16)
- IL1A (interleukin 1 alpha)
- IL1R2 (interleukin 1 receptor type 2)
- IL1RAP (interleukin 1 receptor accessory protein)
- ISL1 (ISL LIM homeobox 1)
- MIR142 (microRNA 142)
- MIR181A2 (microRNA 181a-2)
- MIR181C (microRNA 181c)
- NLRP10 (NLR family pyrin domain containing 10)
- S100A13 (S100 calcium binding protein A13)
